21-alpha-hydroxylase deficiency pathway
Homo sapiens, Rat Genome Database Pathway Ontology annotations

A form of congenital hyperplasia resulting from defects in the CYP21A2 gene.

Identifier: PW:0002167
Parent terms: is a congenital adrenal hyperplasia pathway
Evidence codes: EXP inferred from experiment

Genes annotated directly: EXP from SMPDB (11):
- AKR1C4 (aldo-keto reductase family 1 member C4)
- AKR1D1 (aldo-keto reductase family 1 member D1)
- CYP11A1 (cytochrome P450 family 11 subfamily A member 1)
- CYP11B1 (cytochrome P450 family 11 subfamily B member 1)
- CYP11B2 (cytochrome P450 family 11 subfamily B member 2)
- CYP17A1 (cytochrome P450 family 17 subfamily A member 1)
- CYP21A2 (cytochrome P450 family 21 subfamily A member 2)
- HSD11B1 (hydroxysteroid 11-beta dehydrogenase 1)
- HSD11B2 (hydroxysteroid 11-beta dehydrogenase 2)
- HSD3B1 (hydroxy-delta-5-steroid dehydrogenase, 3 beta- and steroid delta-isomerase 1)
- HSD3B2 (hydroxy-delta-5-steroid dehydrogenase, 3 beta- and steroid delta-isomerase 2)
